Organism: Drosophila melanogaster
Source: Gene Ontology annotations
Aspect: biological process
Evidence codes: IMP mutant phenotype; NAS non-traceable author statement; TAS traceable author statement

Genes annotated directly (13):
- Kpc1 (Kip1 ubiquitination-promoting complex subunit 1): involved in, NAS PMID:33378371
- Gld (Glucose dehydrogenase): involved in, TAS PMID:12679097; IMP PMID:14718510
- Acp29AB (Accessory gland protein 29AB): involved in, IMP PMID:18757944
- Abd-B (Abdominal B): involved in, IMP PMID:23555301
- Acp36DE (Accessory gland protein 36DE): involved in, TAS PMID:10531020; IMP PMID:10885514; TAS PMID:11869341; TAS PMID:12679097; 2 more
- Sems (Seminase): involved in, IMP PMID:22253601
- Kpc2 (Kip1 ubiquitination-promoting complex subunit 2): involved in, NAS PMID:33378371
- aqrs (aquarius): involved in, IMP PMID:24453993
- intr (intrepid): involved in, IMP PMID:24453993
- Est-6 (Esterase 6): involved in, TAS PMID:12679097
- Pkd2 (Polycystic kidney disease 2): involved in, IMP PMID:21289096
- lobo (lost boys): involved in, IMP PMID:21289096
- antr (antares): involved in, IMP PMID:24453993

Complexes and other annotated entities (1):
- KIP1 E3 ubiquitin ligase complex: involved in, NAS PMID:33378371

GO term: sperm storage
The retention of sperm by a female following mating.
Identifier: GO:0046693
Synonyms: retention of sperm; sequestering of sperm; sequestration of sperm; sperm retention; sperm sequestering; sperm sequestration
Parent terms: is a sperm competition
